Organism: Homo sapiens
Source: Human Phenotype Ontology gene annotations

Genes with this phenotype in their diseases (5):
- PTRH2 (peptidyl-tRNA hydrolase 2): Infantile multisystem neurologic-endocrine-pancreatic disease (ORPHA:456312, occasional)
- NPHP3 (nephrocystin 3): Renal-Hepatic-Pancreatic Dysplasia 1 (OMIM:208540, 1/1)
- EFL1 (elongation factor like GTPase 1): Shwachman-Diamond syndrome 2 (OMIM:617941, 4/4)
- ASXL1 (ASXL transcriptional regulator 1): Bohring-Opitz syndrome (OMIM:605039)
- DNAJC21 (DnaJ heat shock protein family (Hsp40) member C21): bone marrow failure syndrome 3 (OMIM:617052, 3/3)

Phenotype: Hyperechogenic pancreas
Identifier: HP:0006276
Parent terms: is a Abnormal pancreas morphology
